Golgi localization
Dictyostelium discoideum, Gene Ontology annotations

Any process in which the Golgi is transported to, and/or maintained in, a specific location within the cell.

Identifier: GO:0051645
Synonyms: establishment and maintenance of Golgi localization; Golgi apparatus localization; Golgi body localization; Golgi localisation
Parent terms: is a organelle localization
Child terms with annotated genes: maintenance of Golgi location (1)
Aspect: biological process
Evidence codes: IBA biological aspect of ancestor; IMP mutant phenotype

Genes annotated directly (6):
- aarA (hypothetical protein): acts upstream of or within, IMP PMID:21393547
- DDB_G0268702 (hypothetical protein): involved in, IBA
- DDB_G0290509 (centrosomal protein 55 kDa): acts upstream of or within, IMP PMID:22744750
- dicA (cytoplasmic dynein intermediate chain): acts upstream of or within, IMP PMID:10601339
- lis1 (WD40 repeat-containing protein): acts upstream of or within, IMP PMID:15800059
- vinA (vinculin A): acts upstream of or within, IMP PMID:21393547

Further genes annotated to more specific terms (1):
tbccd
